# RUNX3

Organism: Homo sapiens
Source: Harmonizome dataset JASPAR Predicted Human Transcription Factor Targets 2025
Set type: transcription factor
Association: target gene-transcription factor associations predicted using known transcription factor binding site motifs
Measurement: association by computational motif search

runt-related transcription factor 3. This gene encodes a member of the runt domain-containing family of transcription factors. A heterodimer of this protein and a beta subunit forms a complex that binds to the core DNA sequence 5'-PYGPYGGT-3' found in a number of enhancers and promoters, and can either activate or suppress transcription. It also interacts with other transcription factors. It functions as a tumor suppressor, and the gene is frequently deleted or transcriptionally silenced in cancer. Multiple transcript variants encoding different isoforms have been found for this gene. [provided by RefSeq, Jul 2008] (NCBI Entrez Gene Database, 864)

Genes (2500):
H4C15, ZBED1, DHRSX, PRR20E, OPN1MW3, GNG7, CYP3A7-CYP3A51P, LY6G6F, H3C7, CHRNE, POLR2J3, KAT8, FTL, SBDS, AGXT, CADPS, PRPH2, TSPY10, SCGB1C2, TULP1, MPZ, SNRPD2, KRTAP10-11, RGL4, SLC7A8,
TANK, IGFLR1, ABHD5, ARPIN-AP3S2, TNNT1, ELOVL3, ZNF235, SH2D3C, UMOD, PMP22, CDH20, FCRLB, FOLR2, SLC14A1, PDE4C, CRPPA, LY6G6F-LY6G6D, TXLNB, TRIM6-TRIM34, MMP12, OR8S1, TFAP2D, XAGE1A, ZNF418, MYL5,
HRNR, SERPINB2, LCN6, EIF5AL1, POTEF, LCE1F, FBXW9, MPG, SYT14, MCM7, PPY, NOTCH2NLB, DHX34, FBXL15, NDUFA2, ASDURF, ZNF585A, LPGAT1, SLC38A3, HORMAD2, RBM23, TIMM10, IL18RAP, TSPAN6, DEFB119,
ALPP, CIB4, UBL7, LILRB1, ELMO2, SERPINB6, DUSP13B, RBSN, PMF1-BGLAP, SERPINA9, OR52D1, MYL6B, INHBC, KRTAP5-2, NAF1, ANXA2, DDIAS, SPINT4, ZNF816-ZNF321P, ZNF816, OLAH, TBL2, SLC7A7, MRPL52, KCNMB3,
MED18, SHLD1, KIF5A, MRPL37, ARHGEF15, GMPS, DPPA4, CD164, CFAP141, KIF27, LGALS7B, SLC3A1, CCZ1B, BPNT1, KDM4C, GP6, ITGA2B, HOMER2, RANBP6, LARP7, ZGRF1, CHRNB1, STYK1, OR2B11, BTN2A1,
NOL6, LYSMD4, NUP214, SHISAL1, SGO2, SEC14L6, TMPRSS5, RBMY1D, CYP3A4, LIMS1, ZNF276, TMEM81, TMUB1, CHMP4B, LRRC37A2, RHNO1, CCM2, KYAT1, SNRPC, PCDHB11, TMEM63B, DDX19B, AARS1, PQBP1, BNIP5,
TMPRSS13, S100Z, ILRUN, H2BC4, POLGARF, NHLRC1, RNASE1, MMACHC, RBM14-RBM4, PTPN13, RPN1, MDP1, KCNH8, CFHR2, MPP2, THTPA, SPDYE8, ZNF649, GPHRA, UNC5CL, ADGRE5, DNAH12, NBPF10, RBM3, PNPLA2,
WDR5, SLC15A2, KRTAP12-3, MBL2, PSG8, THAP6, ZNF266, KCMF1, ZNF682, ELOB, CCDC167, DRD1, SPATS2, POLR1A, OR1L3, SOAT1, GSK3A, TEX19, COL21A1, TNFSF14, SLPI, LDLR, RAB33B, ZNF350, SH2D1A,
THRSP, RBM6, MSI2, PSG5, SMCO2, KANSL2, HSPBAP1, ARMC12, ALS2, TMEM17, NRBP1, TFAP2A, MRPL41, ZNF615, SEC61G, CYCS, ANKRD33, SWT1, QPCTL, IZUMO1, GON4L, SIGLEC16, RNASE10, PIWIL3, APBA3,
DHODH, NUDCD3, NPIPA8, REG1B, TUBA3C, MRPL48, SHQ1, KDM4D, CWC15, NOXRED1, F2RL3, DUSP28, NXNL1, HLA-DQB2, ADAMTS13, HELQ, MRPS18C, FFAR2, PDZK1, OGDH, LGALS3, DSPP, ANGPT4, SEMA4B, PEX13,
VPS41, LHFPL2, SUGP1, SRC, REC8, MMP7, NEU3, SFTPA1, PFDN6, SLC17A1, H2AZ2, PSEN2, OR4C3, PSMB6, ANXA8L1, VWA8, CNDP1, NAT8, TMEM92, SFT2D3, MSR1, GIMAP7, TCN1, TCF7L2, PSMA4,
MUC3B, PRMT3, GREB1, PRAMEF7, SYCP2, NDUFS5, SFTPA2, RNF214, SMOX, USP7, ZNF674, COQ6, COX7A2, TMEM109, NPY4R2, TTC5, PAPPA2, DENND2C, ZNF260, GIN1, PJA2, SLC39A13-AS1, TEX44, CHMP5, FAM186A,
KCTD10, UBE3B, TRPA1, PRAMEF20, LAX1, ADAMTSL2, OR6C74, MIURF, CASP14, RTL3, SPINK7, SPEM2, MGP, KRTAP22-2, LGSN, CSNK2B, KRR1, DKK3, MAPKAPK5, SLC25A2, LGALS12, COMMD7, MPP7, NPIPB2, MIDN,
ZIM2, CBARP, PCDHA5, GLI1, DIPK2B, NAALAD2, PEX11G, POLR2J2, POLR2J, USP1, ALAD, ZNF112, COLEC12, ARTN, ERLEC1, MEX3C, SPDYE4, FAM168A, GML, ALKBH7, PCK1, PNKD, LHFPL1, SNTG1, CSMD3,
OR13H1, DDI2, PAX4, EDAR, RAB34, PRPF8, SCYL2, CRTC2, CCDC22, CORO1C, CCL25, HSD17B6, GTF2E2, WAS, ZDBF2, IL17F, LRRC25, LELP1, DDTL, RARA, PACRG, TGFB1I1, RCBTB2, SLC22A12, DOT1L,
OR4D6, MAGEA4, DBN1, VCL, HMOX1, LHX8, CCDC148, ELP5, TMSB10, H2AB2, TREM1, ZP4, CSPG5, TM4SF5, GBP1, MOCS1, EHD2, SECTM1, TPRX2, NPR1, ZDHHC11B, FCMR, RPS3, STON1-GTF2A1L, SEPTIN8,
ACAD11, APOA5, OR52E8, OR14A2, GPIHBP1, ATP1A4, CHEK2, MRAS, PNMA5, CGB8, ZNF280C, HAO2, OR52N2, ACSM6, ACOT6, SLC61A1, KANSL3, FER1L5, DGAT2L6, GLS2, HLA-DQA1, TBL1XR1, ALG1L2, ABRAXAS2, P4HA3,
HSD11B1, UBFD1, EARS2, PRAMEF9, SLC71A2, TAF11L14, ZFHX2, RNASEH2A, VPS37B, ANGPTL4, MS4A4E, PLA2G4D, CLDN2, PROS1, ARL13B, NOB1, SETDB2, POU5F1, TEX55, GABARAP, ZNF33B, SLC44A4, DAXX, RAB25, NOL12,
GCM2, PRAMEF8, CDRT15L2, LLGL1, ANKRD54, REXO2, CPNE2, H2AC11, ATP6V1E1, CFAP45, LITAFD, TEP1, SLC34A1, CEP120, SIGLEC7, BCAS2, TPO, GLIPR1, CSPG4, PRMT1, CUTA, ZNF430, ZNF346, UIMC1, PCDHGB1,
LCP2, ERLN, DDX6, BEND2, GSX2, SEPSECS, FAM234A, CCDC9, DIDO1, UNC13D, OR2A42, ZNF76, TPRA1, ETFA, IFITM3, DROSHA, ODAPH, IGFL1, HORMAD1, LRRC41, P2RY8, GOLGA8B, ASCL4, SLN, ABCA6,
H2BK1, PACRGL, MREG, JCAD, ZNF639, S100A5, AHSA1, VIPAS39, SHMT1, CWC27, AP1AR, CD5, EYA1, PATE3, ZNF143, DIPK2A, KLK5, CRLF2, KASH5, DORIP1, N4BP2L2, PTCD3, MDN1, ACTMAP, OCM2,
SLC4A2, OR2T4, KLRF1, OR10K1, TAS2R16, RABEP2, DBR1, ACOX2, LSMEM1, ANTXR2, ZNF181, OR4C12, CES5A, MAGEB3, SPTLC3, VEGFD, DLL3, FBXO6, MRPS18B, DPEP2, CXADR, ZNF221, BTBD2, EVI2B, SDE2,
LYPD5, ZNF283, GPR132, EMILIN1, SRFBP1, PSG11, DPP3, GPR15, PSG9, CPED1, EME1, KLF1, LNX1, DDX18, PPIL6, ANKRD13A, OR2T5, CBLL2, TTC12, RHBG, BET1, PSPN, IRAK1BP1, MCHR1, PAPSS1,
ADAM18, ZNF474, PARP16, TSPAN32, ZNF26, ANKRD6, CACNB3, NEIL3, UGT3A1, COA3, WDR38, MED7, POLN, HAUS3, NPAT, ATM, GIMAP1, GIMAP1-GIMAP5, TEKT1, LALBA, DNLZ, ARMH2, ZNF780B, ALDH16A1, IFNG,
PLN, FAM151B, TUBA3E, ANKLE2, H2BC1, H2AC1, GRPEL1, OR4Q2, S100G, OR9K2, PDE1B, PXMP2, CNTRL, RGPD1, TIMMDC1, OR8B8, SYT12, ZNF519, PPP1R2B, GLYCTK, DSG1, B3GNT7, NSMCE1, TYW1, MAP3K20,
PDCD1LG2, AKAP14, RCHY1, RPL7L1, ASPRV1, ZNF366, CEP295NL, CT47C1, DEFB116, MSRA, BOLA2B, OR52E2, EIF5, COG1, OR5W2, OR10V1, DGKA, H1-2, MEIOSIN, CTSL, SETD9, ACD, POLR2F, DUSP13A, GALP,
SENP6, SH3BGRL, LEMD3, CRTAM, BIRC2, SOAT2, CD180, NPIPB3, NPIPB4, NFE2L1, NANOG, GRAP2, FOXJ2, SPACDR, MYOZ3, SMIM11, TLN1, TMEM254, SLC30A10, SCG5, RBM41, SUPT5H, RPS16, FERMT3, SP2,
RAB11FIP5, NCEH1, WDR36, PPP1R3A, MKNK1, MOB3C, FGD3, FABP3, PGA3, DHRS12, PCDHGA2, XAF1, NXPH1, NUGGC, CEP164, CDCA4, LRRFIP2, CAPZA1, KRTAP10-8, ACSM1, SLC48A1, MSH4, KRTAP5-1, HDAC11, EXD1,
LRRC75B, DUSP12, RBMY1J, RBMY1B, CCR5AS, TMEM175, GAK, MCM8, SPTBN1, NDRG3, MIS12, CD5L, TPST2, SLAMF7, ILDR2, MAEL, CT45A1, TSGA10IP, CDK5RAP2, VIRMA, ERP29, SNX29, WDR46, ZFP37, RPH3A,
HEXIM2, KCTD2, P2RY10, OR4C13, MTHFSD, CLEC3A, BTRC, OR8J2, SIAH1, PITRM1, CCL26, TMEM213, CD101, MAPKBP1, RETN, ANKRD42-DT, CEP85, STX3, TBC1D3I, CPAMD8, LCE1B, PLCL1, NGRN, TPH1, PDE4D,
OR6K2, GAL3ST1, GCNT7, AP2B1, MT1F, KIF18A, METTL15, TMEM144, A2ML1, EFR3A, PBX1, GPR160, NELFCD, PRCC, BGLAP, NOM1, FHAD1, RYR1, H3C13, GTF2IRD1, PPIP5K2, SH3GLB1, SLC35B3, MRGPRG, RHCG,
MPZL3, RDH16, SLC44A2, OR52A5, ST8SIA4, PEG3, FKBP14, CCDC69, LGALS9, KGD4, SUPT7L, APAF1, IKBIP, MRPL30, CAPN6, VGLL1, EPX, MBD1, CDH26, GUCY1B1, ACP5, PRC1, VTI1A, PCDHA6, KRT36,
ZNF669, APOA4, FRG2B, RPAP3, FRG2, PCDHGA7, ERGIC1, CTR9, PCNP, RIPK2, LTBP4, DQX1, SAXO4, PLPP6, ANKRD37, VPREB1, MRLN, MPV17, TMEM91, DENND10, HEATR5B, GPATCH11, EIF4EBP1, LYPD8, ZNF625,
SCN8A, TRMT10A, GPX5, PRAMEF33, IQCF6, SLC5A5, LTA, MYCBP2, OR1I1, ZFP42, MAGOHB, IGSF8, DOK7, PFDN5, FAM180A, XCL1, GALR3, HBA2, LRCOL1, ZAN, RAMAC, TAS2R1, ATP5F1B, ALG2, SEC61B,
LMOD3, ART3, FARP1, DMWD, PATE4, OPRD1, OSBPL8, HDHD5, UTY, LPAR6, PRAMEF11, TMEM167B, MISP3, OTULIN-DT, SPRTN, SMC1A, NIP7, CD68, LMTK3, SMOC1, ZNF180, CLEC5A, GSTM5, BCAP29, KIF20B,
XCR1, THUMPD3, SRGAP2, FEM1C, TPD52L3, TXNRD3, FRS2, PVR, TMBIM4, XAGE3, MAP3K8, RSL24D1, SNN, CATSPER3, RCAN1, CAV3, TMEM126A, WDR45, TMEM121, ORAI1, TMEM128, MED9, ST20-MTHFS, SIX6, IL20,
ADORA3, OR2M2, OR2B3, GPRIN2, PRAMEF1, PRAMEF2, LYST, MAJIN, LYSMD1, PSMA2, MRPL32, FPR2, VHLL, LTK, ELAC1, BAZ2B, LLPH, CEP85L, ALOX15B, CCL22, CARD16, AGAP5, MMP24OS, CATSPER4, RGS7BP,
GTF2F1, GABRA1, SYNGR2, UROS, DHTKD1, TRIM44, MEIG1, NAA35, FREY1, UXT, POLR1B, GLCCI1, LY75-CD302, PSORS1C2, TIMM23, MIA, POMP, MTERF3, MS4A5, KCNN4, CSRP1, CIB3, ABL1, ZNF566, GOLGA8H,
GLB1L3, KIF4A, COX10, RPUSD3, PCDH18, TLCD1, HOXC6, USB1, ZNF772, ZNF443, GJA5, IDI1, WDR37, MAU2, CELA3B, SPDYE13, CENPC, SNRPG, PCMTD2, TMED7, FCAMR, SLC37A1, RSPH1, CCDC146, KPNB1,
SUGCT, BPIFA2, HPS1, CDC14A, PRKN, PI15, NLRX1, IFT43, TOX4, PSMF1, LRRC72, SCYGR1, CCDC183, FXYD6-FXYD2, TMEM190, MAGEB17, PAX8, PIGU, NANS, EIF3K, SLC35A3, EIF3L, AHSP, GOLGA8J, ZNF8,
DEPTOR, IL3RA, MAP3K11, SERPIND1, CFHR3, SPINK9, ZSCAN22, SERBP1, LRP10, TRUB1, RANBP2, BDKRB2, ADAMTSL3, CTAG2, DYNLL2, FAM133A, ZNF211, NEK6, GORASP2, SRP19, SERF2, ELL3, FAM167B, NSG1, NLGN3,
FAM53C, CPSF2, HECA, TNFSF12, PORCN, WRAP53, CTSK, SLFN14, KCNJ1, CBY2, KRABD5, DEPDC4, ASTL, IL17D, IRF6, OR6K3, CTSV, ZNF786, TP53RK, MARCHF5, ADRM1, UGT1A1, COX4I1, NR5A2, SCN3B,
HTR1E, PTCD2, ABCG2, DEFA1B, DEFA3, DEFA1, HOXB5, OSGIN1, DAG1, ZMYM1, BICD2, ARPP19, NUTF2, HHLA2, CEP44, SLC25A14, MAPK13, KRTAP5-7, GLRX3, HSD17B12, METTL2B, PLIN1, LINC02268, SPMIP9, DYNC1I1,
GPRASP1, CLDN4, AKR1C1, TCEAL5, OR7A17, METTL2A, ARMC2, BRIP1, AMOT, INAVA, TMEM184B, PRAMEF26, LRIF1, CNN3, EDDM3B, PXDNL, CDK10, MSANTD3-TMEFF1, TBXA2R, C4BPB, KLC4, LAIR1, SLC35G4, LCN2, TOP3B,
VPREB3, RCAN2, CPXM2, GPRC5C, ANKRD49, MRE11, SSU72L6, TIE1, ZNF605, CHFR, OR1M1, AADAC, IPCEF1, CHMP6, TEX13D, ZNF714, TUBB, DNAAF8, TERB1, TMEM14A, ASB8, CYB5B, MS4A7, MS4A14, TENT5B,
TTPA, PLD3, RASGRP1, CAPRIN1, CABP5, NDUFAF4, KNSTRN, MAGEA3, IQCB1, PFKL, TRAPPC6A, APOL6, FHIP2A, ATP6V0D2, KRTAP13-1, S100A12, AICDA, GALNT2, GDPD2, SYNE4, TROAP, GPS2, ZNF862, CIITA, PILRA,
UNC45B, CELA3A, SMARCA4, ARFGEF2, CSAG2, GSTM1, PHGDH, PSAPL1, TMCC1, MAP4, PDCD2L, CD4, ASB9, ZNF429, CHAMP1, MOV10, HID1, FAM171A2, FAM43A, TPBGL, KRTAP21-1, MT4, ZBTB16, BCLAF1, SAA2,
TEX11, NDUFA11, DNASE2B, KCTD19, LRRC36, MYT1L, FANCG, OSGIN2, MRPS35, PRSS48, ODF4, CMTR2, BTBD8, GDNF, ANKRD30BL, MPLKIP, MPC2, ANXA6, GPC6, RBBP8, SLC22A11, PRXL2A, RPL23, RARB, CACHD1,
MAGEA1, COX4I2, APOF, AKR1B10, BRDT, AKAP8, RAB42, ADAT3, SCAMP4, ACTRT1, ARHGAP19, PLAC1, TTLL10, STON1, C3, CDC7, OR6B3, ARHGAP9, SLC22A9, KAT7, NICN1, RGPD5, PCDHB8, PCDHB13, SCRG1,
RNF185, SORD, ADSS2, ATP5MC1, HOMEZ, TIMM50, KCTD11, KRTAP5-3, TRIM13, ADGRG2, SLC29A4, SLC15A3, RBM11, CFAP97D1, PSMD12, DPYD, CBX1, PROC, CD79B, EOGT, TENT5D, RNASEH1, METTL9, PRNP, RNF112,
MDM4, LDHAL6A, EPCAM, FUT2, REM1, PTGER1, HACL2, ZBTB47, BLCAP, NLRP2B, BEX2, REEP1, TVP23A, ZBTB35, HNRNPF, RBPJL, SCART1, POU2AF3, CTLA4, UBA2, MAP2K2, AQR, TMEM216, SLC39A3, TOE1,
NHERF2, MT1G, CMAS, PSMB11, ZSCAN1, TOB1, NBPF14, C1QTNF1, MVK, HOXC5, ITIH2, MFAP4, RBM15, CDSN, IGSF11, PDILT, CCDC174, PRR32, SMUG1, SNCG, TFIP11, CFAP107, COQ10A, BTN3A3, BRCA1,
SULT1A4, TEAD2, CBLN4, HOOK3, CDPF1, NR0B1, FKBP11, RTF1, TMEM267, FRMPD1, SPIC, ZBTB4, POLR2A, NKG7, NXT1, ABCG4, TNFRSF11A, ELK4, NDUFAF1, S100A4, S100A3, CDH5, LMNB2, KIAA2012, HIGD2A,
NFAT5, KRTAP10-4, SKOR2, COL26A1, IL9R, CDKL5, FGF8, ZSCAN5B, ZNF556, EXOSC7, AMER2, TTF2, APLNR, MATCAP2, KIR2DL3, DAND5, FZD10, ESR2, IFI35, DIS3L2, NLRC4, RFLNB, BNIPL, KLC3, MYLIP,
CHRNG, NPHS2, PNLIPRP2, STX5, AGMAT, IL1A, SEMA5B, PLA2G4F, TMC6, IFNL2, ACKR5, SCNN1D, STAMBP, SKOR1, CYBA, PEMT, MVP, P3H3, KRTAP21-2, KCTD4, KCNH4, RBM25, CXCR6, ZNF543, NRAS,
TLDC2, PRKCA, PLSCR2, OR11G2, NSUN3, DHFR2, KIF23, NUF2, ATP9A, HNRNPA1, CBX5, RSU1, VPS35L, LPAR3, HOXB2, CDKN1B, WASF2, LY6L, DPPA3, GABRG2, OR3A2, OR1R1, SLC39A5, MFF, CBR3,
ZNF197, RASA2, NME4, POTEB3, UTP3, SLC30A6, RAB30, MAPK1, ISG20, TBL1X, PSMB2, CRACR2A, LORICRIN, DUSP22, PHB1, VRK2, TRIT1, ZNF648, SCRN2, PODN, HEXB, BECN2, NEB, ATP1B2, CCDC169-SOHLH2,
PLA2G2F, TNFRSF11B, SSMEM1, SAMD12, CXXC1, GNAS, APOD, CHST5, ATAT1, INO80C, TREML1, SNX32, KDM5C, TTC39A, USP13, MLLT11, TAGLN2, IL17RB, TACC2, MINDY4B, OVOL1, BPY2C, SDF2L1, ZNF584, OR51B4,
SAA4, NBPF19, NAPSA, COMMD9, ATOH8, FANCI, CD226, ZSCAN30, ADAT2, CAV2, PSG7, PSG2, ZNG1E, PSMB5, SNRNP200, TRIM15, NT5E, CCDC178, MOSPD2, DYM, TP53, DYNLRB2, ZNF732, RPS3A, GGPS1,
UPF2, PRR23E, SPATA31F3, NANOS1, NMUR2, GAD2, PHLPP1, TRA2A, PGGT1B, ABCA9, OR10P1, TMEM205, RAB3D, OR10G8, ZNF614, TC2N, DMTF1, SPATS1, TMEM38B, SMOC2, PON3, CLIC5, CXCR3, NDST3, SQOR,
ARMC10, COL15A1, MAOB, OAS2, SCNN1B, PADI4, GHITM, ISLR2, GDE1, CATIP, INTS6L, ZNF475, FBXL20, FAM47B, NAA50, ATP6V1A, ZKSCAN7, SULT1E1, NLGN4X, ADAM7, USP26, TRAF3IP2, CFH, FDCSP, CCDC81,
CFAP206, MTMR11, SERPINB12, TM2D3, ZWINT, SYT4, CASP8, QNG1, DHX8, TIMM23B, ATPAF1, FSCN3, GSTM2, RECK, ETV2, SLC28A2, SRSF3, KLHDC8A, DSTYK, RASGEF1B, BATF2, SPSB2, ANKZF1, ATG9A, TMA7B,
GDA, USO1, VPS45, DDX47, SERPINB11, MOSPD3, IFT81, H3-4, TBC1D22B, SLC30A4, DEFB115, ZNF114, ZNF267, RAD54B, MYF5, LIMK1, HNRNPCL4, FSCN1, OSBPL9, TGFBR3, DMRT2, TMEM50A, TNXB, RSRP1, SLC16A8,
DNAAF6, IL20RB, PLGRKT, FRMPD2, PLA2G4E, ZNF331, OR4C16, MIPOL1, FGF13, ZFYVE1, MAGEB5, TCEAL7, MGMT, LRRC3, POTEI, PF4V1, PRRG3, HDAC6, IYD, ZNRD2, RPS6KB2, TRMT6, JMY, DMGDH, EIF3C,
SELENBP1, HSPB1, VKORC1L1, RASSF3, EXT1, TECRL, KCND1, ASAH2, ANAPC11, DCD, ZNF670, GNRH2, TMEM232, DNAJC12, SYTL5, LGALS14, FGL2, LXN, PRSS23, KLHL26, KRT2, ZNF224, MAPKAPK2, SYNDIG1, TUBB3,
SEC22B, SLC1A6, GLIS3, PROCR, PKHD1L1, ANXA13, ACOT9, CMTM6, PPL, ARHGAP44, DENND1B, EFCAB5, CCNT2, TFB1M, GPR84, TBX15, OR51I2, OAZ1, UNK, SLC35D4, ADAM9, TM2D2, PYDC1, OR8B12, SLC25A41,
TAS2R10, FAM229A, ZNF66, JADE1, PTPN12, AGAP2, GCC1, SBK2, HSD17B2, MTUS2, LY96, CASQ2, ENOX2, DCAF13, RASSF9, MORF4L1, A1CF, CCDC144A, TGIF1, TEK, RAB43, SPNS1, TYK2, WWC1, GNAI3,
NELL1, CYB5D1, OPN3, FNDC8, RGS16, TCIRG1, CCP110, NLRP12, HLA-E, SAC3D1, HOGA1, RPS4Y2, EIF3J, ENPP1, ERMAP, TSC1, TOMM20L, EXOC3L2, DGKQ, IDUA, APOC1, GATA4, SPTBN4, BLVRB, RITA1,
SLC25A48, RARS1, SAMD4B, GMFG, SLC35G2, RAB27A, PIGB, BBS5, ATP6V0E1, ZNF239, DYNC1LI2, NONO, OR7G2, MUS81, MARCHF7, SLC25A38, MZB1, TSPAN5, KLHL9, CYGB, GNL3, CSNK1A1L, AQP9, VLDLR, IHO1,
TXLNG, SCGB2A1, EIF3E, CYP2A7, RASSF8, ANKAR, SIRT7, SNAP29, ZBTB3, TMEM200B, PABPN1L, SQLE, H1-0, CDADC1, SH2D2A, CATSPER2, TMEM252, PLCL2, BUB1, OR8G5, GPRC5D, DEFB123, FN3K, RDM1, COLGALT2,
LOXHD1, KCNAB2, ASCC3, B3GNT6, MYL3, TLR10, XPNPEP3, ST13, DNAJC3, CR1, APOE, GPAM, SOS1, OR51S1, F2RL1, CYP4A11, NEK3, STX17, INA, NT5C2, PM20D1, TRIM51G, TMEM165, HSPB3, GPR34,
CGGBP1, FNDC3A, ATP6V1C1, WFDC11, OR10G7, FOXI1, RAB37, TPP2, CLPSL1, HSPB7, KIF2B, SEC23B, SDC4, TTC33, NTMT1, NANOS2, RPL31, RNFT1-DT, ACRV1, ZNF99, NUDT7, LZTFL1, H3-5, EMSY, NAP1L5,
RPS27L, PIP4K2C, FCHO1, SRARP, SNX30, ZNF320, UGT2A3, RUNDC3B, SRPK2, NEDD1, FBXO38, ACAA1, TRIML1, NXPH2, MEPE, TMT1B, DIO3, TRAPPC6B, CNRIP1, DNAJB12, KCNK7, EHD1, UBE2V1, LOC112694756, SMYD5,
UMODL1, KCP, UNC13C, C1QTNF9B, OR2H1, TSHR, DEPP1, XDH, ZWILCH, CCDC200, OR4K17, F13B, OR51Q1, GTPBP3, SYT16, FERMT2, SLC36A3, CCAR2, ARHGEF7, SIRT2, CXCL5, OR4N4, OR4N4C, SAMD13, ZNF37A,
JPH3, CES1, NR0B2, RBP3, NDUFV1, CSDE1, TAS2R3, BCL2L12, ARHGAP22, FLOT2, BCCIP, CYP2E1, SPADH, ZNF837, RPS5, SNX15, DERL2, CCDC86, NFE2L3, SMAD4, MTHFD2, TSPAN8, ELSPBP1, TRPC7, UBASH3A,
GPD1L, WDR88, CD27, VIPR1, IL2RG, PTDSS1, LIPC, VPS18, UBE2Z, KIN, ATP5F1C, OR6T1, HKDC1, IGFBP6, IFNA14, SPESP1-NOX5, SEBOX, MGA, OR51A7, ZDHHC22, DDAH1, EIF4ENIF1, HSD17B8, FZD1, KARS1,
USP49, ASCL1, KRTAP9-8, KRTAP9-4, TMED10, B4GALNT3, MBOAT4, ZNF490, ASB2, CROCC, SEPTIN7, DDX24, IFI27L1, B4GALT2, DNAAF19, MIER3, GTF2A1, RGS22, CEP295, LBHD1, PDLIM1, BCAN, MMP17, OR4X1, TAS2R40,
RPS6KA6, GCFC2, OR5K4, GPD1, VPS13A, CEACAM19, CLRN3, ARGFX, NKTR, AEN, ADAMDEC1, MCRIP1, SPANXN4, ZNF708, ANTXRL, PLAC8L1, PWP1, SUMF1, SPAAR, IMPDH2, SGPP2, UNC50, ADAMTSL1, COA5, RPSA2,
DEFB110, REM2, DYRK4, TMED7-TICAM2, WDR35, STAMBPL1, BHLHA9, PARP4, NFX1, LCE2D, CMC4, UGT1A3, INO80, IQCC, RIPPLY1, NXPH4, MRI1, PPP1R8, RUNX2, EFEMP2, MBNL1, HBG1, WIPF3, HCN2, ABCC1,
CATSPERG, SPATA2, RIOK3, TMPRSS4, SAFB2, GDPGP1, OR6V1, CCDC74A, PAXX, ZDHHC13, ANXA10, AHNAK, MRPL33, TBC1D32, RAB3GAP2, LRRC27, STK32C, GID4, ATPAF2, KIAA1217, OR52B4, MB, CTC1, DDX39A, PFAS,
HLCS, IFNAR2-IL10RB, SGSM1, LY6S, AKR1C8, COASY, CEP76, TMX1, OR52H1, MYO7B, AIMP1, ZFAND2A, COX11, STXBP4, NXF1, KCNAB1, ARF3, MCMDC2, C5, NFYC, WDR27, SRP72, TLR3, WNT1, YTHDF3,
OLFML1, ZNF444, OR6C75, CNTD1, SBF2, LRRTM1, MYH13, TRIM48, PIGT, GPBAR1, IAH1, TRAM1, SCIN, BIN3, OR10W1, ACAD10, C6orf89, HMGN5, TOMM7, MEF2C, DNAJC27, TPH2, SART3, FBXL22, PLSCR3,
PPP4R4, OR10H4, LYPLA2, MMP24, SLC9C2, MYL12B, ZNF610, DNAJC5B, DDX46, CCDC54, GPX3, WDR83OS, IL7R, LY6E, OOSP4B, RPS20, CD163, CIRSR, MSANTD3, ASPG, OLIG2, REPS1, MRPL45, TINAGL1, LCTL,
KRT39, NKX2-8, AKAP13, GPR63, TSPAN16, CD22, VPS26A, POLR2D, ACSF3, RPL23A, RPS13, LGALS9C, GPN1, GNL2, ZNF410, WFIKKN1, PM20D2, GNA14, CFAP20, ADGRE1, MAGEB18, ADGRG7, UBTD2, ALKBH4, LRWD1,
FABP4, ADGB, CLEC20A, MTCL3, PKIA, MORN3, ZNF599, NPRL3, CPEB3, NUAK2, RIGI, NCKAP1L, FBXO16, RHOBTB1, ATXN7L3B, STAT4, TMOD1, BCDIN3D, ALG10B, COPS7B, TM9SF2, SLTM, SLC18B1, METTL27, VSIG2,
MEP1B, SPMIP10, GBP2, EIF4EBP3, UHRF1, SCGB2A2, CNN2, ZER1, TYRP1, GYPC, ZNF606-AS1, LATS1, PCDHA4, ZNF628, NEK8, EVL, SSTR4, CAPN12, POU2F3, FXN, LBHD2, UBQLN3, LY6G5C, SLC26A11, MAP1S,
RFPL1, FCGRT, RAMP3, RPN2, NLRP9, OR6P1, KRT73, CDKL1, ATXN3L, UBAC1, CHMP1B, RUFY4, RABGAP1L, TGFBR1, ZMYM6, APOOL, MARCHF3, MPPE1, PLAAT4, HAT1, ZNG1A, COX8A, CDH19, NUFIP2, SAP18,
METTL16, PPP1R1B, COPS3, KLHDC2, REEP2, GRIP2, IQCN, MGAM2, FANCL, EIF4EBP2, MTTP, ENPP7, FAM240B, TBCE, NEUROD2, UNKL, ZBTB45, ZNF134, GMPR, ADGRG3, ABCA5, RHOBTB2, CCL7, OR5K2, TOM1L1,
PDCD4, KRTAP13-4, IL15, RMDN3, C1QL3, DVL3, DRG2, CRYL1, CPT1A, PP2D1, OR10T2, PRICKLE1, NAT10, PHF6, SYCP2L, FBXO27, ZNF675, ARHGEF38, VWDE, AHCYL1, OAS1, COMT, SUSD3, CCR9, MRPS6,
ZNF14, OR12D1, PRR7, SLC16A11, BMPR1A, LRRC37B, RNASE7, TAL2, SFTPB, HERPUD1, RAB11A, RGS20, PTPMT1, WFDC2, UBE2B, TMEM102, SERPINA7, CCDC34, PRAMEF13, RHOBTB3, SNAPC4, OR51G2, HAVCR2, ITK, MYBPC3,
TIPARP, PDE2A, GABRA6, SARS1, KRTAP5-11, DEFB126, OTOL1, TMEM218, PIK3C2A, FCGR1A, NUCB2, DOK4, ATP5F1D, SEC22C, SPATA19, POLR2G, PRAMEF6, PRAMEF4, PDHA2, ANKS3, SRRM3, DPF2, MRPL15, CCDC77, KDM5A,
BTBD1, AGAP9, B3GALNT2, WDR77, ALKBH5, EIF3D, SLC5A9, CLNS1A, GGTA1, LYZL2, ZNF311, PIKFYVE, SPRR3, RO60, DDIT4L, TMEM207, TIGD7, ZNF75A, FTH1, S100A14, PSME2, MFSD11, GFRA3, ANXA3, DPP8,
TLE4, EXOSC4, G6PC1, INVS, ERP44, IQSEC3, PER1, ZNF713, LY6H, COL13A1, GUCA1ANB-GUCA1A, SLC2A4, SUCO, ATRX, BPIFA3, OLFM2, UQCC3, NUTM1, NOP10, PPP2CB, MATN1, KRTAP2-3, PHYHD1, TXN2, CCNJL,
ZNF506, IRF4, CEACAM1, IFNAR2, GABRE, TBC1D26, GFUS, DCLK1, NKAIN1, PRAMEF10, FAM13C, KCNA7, GRB2, COQ8B, NRBF2, PON1, CHGA, INPP4B, SLC35F1, HYPK, RAD9A, HMGXB4, OPN5, EEF1D, TRIM39,
BCL7A, MUC20, VSIG10L, SDHAF4, CERS6, MTPN, HNRNPH3, ZNF205, ASB1, ZNF420, L3MBTL3, CIMIP4, MRTFB, ZNF462, FAM178B, DDX56, MRFAP1L2, TAF1C, STXBP3, SLC35G5, SDR39U1, NAP1L4, IFT172, DUSP11, OR5A1,
MATN2, DEFB106A, LRMDA, ZC3H7B, PAGR1, LHFPL5, CDK12, DYNC1I2, MED6, MBTPS2, GOLGA6L22, GOLGA6L25, GJB4, SPATA21, SPTA1, RSPO2, ZNF394, DMAP1, GPR85, HBA1, DIP2B, CSF2, CHST2, ZNF280A, PPP1R13B,
CDH17, MYO1B, RAPSN, TRIM40, SETD1A, TTYH3, GPR6, ECHDC2, ALDH3B1, SKAP1, CMC2, KLHL13, HIC1, HAS3, TLL2, NGLY1, SETMAR, SAMD3, TMEM200A, PNOC, HSD17B1, RXFP4, PRIMPOL, PPP1R9A, DCLRE1B,
TIGD1, EIF4E2, UBE2M, OR52W1, ARHGEF16, SELENOO, NLRP4, ZNF550, SLCO6A1, AMBRA1, NPAS3, GFRAL, SLC52A1, PCED1B, TRIM38, MYLK, RPL18A, CELSR2, RPUSD4, SIRAL1, CTSH, INPP1, TOMM5, ZNF689, CYP27C1,
ELMOD3, MSH3, LRP6, COL11A2, TEX30, TNFRSF1A, SULT2A1, NAGPA, PRPF31, TFPT, ALDH1A1, CT45A10, PSEN1, LY6G6C, SPINK4, DRD3, CNTLN, AGA-DT, VN1R5, PSG3, ZNF91, DENND2D, TNIP2, NAP1L3, TRIM55,
FUCA2, NEMP1, OR5B21, MEA1, CFP, SMARCD1, CYP2C8, PSMB3, ARL8B, GSDMD, SENP7, ANKRD20A1, PCDHGB2, DCLRE1A, PDE6B, FAXDC2, OR52E6, ACE2, RGS18, NHEJ1, PLIN2, WSCD1, SNAP47, CXCR1, DSE

Link: https://ncbi.nlm.nih.gov/gene/864
